Organism: Mus musculus
Source: MSigDB 2026.2.Mm, Mammalian Phenotype Ontology

Members (609):
4933434E20Rik, Abcb1a, Abi2, Abl2, Ache, Adcy1, Adcy3, Adgrb1, Adgrg1, Aff3, Aga, Agpat1, Agt, Agtpbp1, Agtr2, Ak7, Ak8, Akt3, Aldh2, Alg13, Ank2, Ap3b1, Ap3m2, Ap4e1, Ap5z1,
Apaf1, Apc2, Apoe, App, Arfgef1, Arfgef2, Arhgap11a, Arhgap33, Arhgap35, Arhgap5, Arhgef9, Arid1b, Arl6, Arsg, Arx, Asns, Aspm, Atat1, Atp1a3, Atp2b2, Atp6v0a1, Atp6v1b2, Atp7a, Atp7b, Atr,
Atrn, Atxn2l, B4galt2, Bad, Basp1, Bbs1, Bbs2, Bbs4, Bbs5, Bbs7, Bcan, Bcl2l11, Bdnf, Bex3, Bhlhe22, Bicd2, Bid, Bloc1s2, Bmi1, Bola2, Braf, Brinp1, Btg1, C1qa, C3,
Cables1, Cacng2, Cacng8, Cadm1, Caln1, Camk2a, Canx, Capza2, Car1, Carm1, Casp6, Casp9, Cav1, Ccdc85c, Ccdc88a, Ccno, Ccser2, Cd40lg, Cd81, Cdh2, Cdk5, Cdk5r1, Cdk5rap2, Cdkn1b, Cdon,
Celsr3, Cep135, Cep290, Cep55, Cep63, Cers2, Cers6, Cfap54, Chd7, Chl1, Chmp1a, Chmp2b, Chn1, Chn2, Chrm1, Chrna7, Cit, Ckb, Clcn2, Clcn3, Clcn7, Clip2, Cln3, Clp1, Clptm1,
Clstn3, Cnr1, Cntn6, Cntnap2, Col4a1, Copb2, Cpap, Cpe, Cpeb3, Cplx2, Cr1l, Crmp1, Csf1, Csf1r, Csmd3, Cspg4, Cst3, Ctnna2, Ctnnb1, Ctsd, Cul3, Cux2, Cxcr4, Cycs, Dab1,
Dbn1, Dcc, Dclk1, Dclk3, Dcx, Ddx3x, Dffa, Dgcr8, Dgkb, Dhcr7, Disc1, Dlg3, Dlg4, Dmrt3, Dmrta2, Dnaaf2, Dnaaf3, Dnah5, Dnajc30, Dnmt3a, Doc2a, Dock3, Dpysl4, Draxin, Dscam,
Dync1h1, Dyrk1a, E2f5, Eef1d, Efhc1, Efna3, Efnb1, Egfr, Ehmt1, Eif4ebp2, Eif4h, Elp2, Eml1, Emx1, Emx2, Enah, Epg5, Epha4, Ephb1, Ephb2, Epm2a, Erbb3, Esr2, Fabp7, Fes,
Fezf2, Fgf13, Fgf2, Fgfr2, Filip1, Fkbp8, Fkrp, Fmr1, Folh1, Foxc1, Foxg1, Frs2, Fshr, Fubp1, Fus, Fyn, Fzd3, Fzd9, Gabbr2, Gabra5, Gabrb3, Gal, Galc, Gap43, Gatad2b,
Gclm, Gdf7, Gdi1, Gdpd3, Gfap, Gli3, Gm2a, Gm30731, Gmnc, Gmppa, Gnb1, Gnpat, Gnptab, Gpt2, Gria2, Grin2b, Grn, Hap1, Hcfc1, Hdac2, Hesx1, Hfe, Hgsnat, Hivep2, Hnrnpa3,
Hpca, Hprt1, Hsd11b1, Hsd17b2, Hsd17b7, Hsf1, Hsf2, Hspa5, Htt, Hydin, Id4, Igf2bp1, Il33, Immt, Inpp4a, Insyn1, Iqsec2, Ireb2, Islr2, Itga6, Itpr3, Itsn1, Jam3, Kalrn, Kat6b,
Katna1, Katnb1, Katnip, Kcna1, Kcnj6, Kcnq2, Kcnq3, Kctd13, Kdm4b, Kif14, Kif1b, Kif20b, Kif2a, Kif3b, Kif4, Kifbp, Klf7, Klk8, Kmt2d, Kptn, L1cam, Lamc1, Ldlr, Lef1, Lgi1,
Lhx2, Lhx5, Lhx6, Lig4, Limk1, Llgl1, Lmnb1, Lmnb2, Lmo4, Lmx1a, Lmx1b, Lnx1, Lrfn2, Lrp2, Lrp8, Lrrc56, Lrrk2, Lrrtm1, Lrrtm4, Lynx1, Lyst, Magee2, Magoh, Man2b1, Man2c1,
Manba, Manf, Maoa, Map1b, Map2, Map3k12, Mapk8ip3, Mapt, Marchf7, Marcks, Marcksl1, Marveld1, Mast1, Maz, Mbd1, Mboat7, Mbp, Mcph1, Mdk, Mecp2, Mical1, Mid1, Minpp1, Mir124a-1, Mir124a-1hg,
Mir199a-2, Mir592, Mkks, Mks1, Mrpl3, Msi1, Mt3, Mvp, Mycbp2, Myh10, Myt1l, Naglu, Napa, Ncald, Ncam1, Ncaph2, Ncoa7, Nde1, Ndel1, Nedd9, Nefl, Neurod1, Neurog2, Nfia, Nfib,
Nfix, Nhlrc1, Nipbl, Nos2, Nos3, Npas3, Npc1, Nr2e1, Nr2f1, Nr4a3, Nrdc, Nrp1, Nrp2, Nsmf, Nsun5, Ntn1, Ntrk2, Odad3, Olig1, Olig3, Ophn1, Otc, Otx1, Otx2, Pacsin1,
Pafah1b1, Pah, Pantr2, Pax6, Pcdh9, Pcmt1, Pcnt, Pdcd6ip, Pdzd8, Pex11b, Pex13, Pex2, Pex5, Pex7, Pfdn1, Pgap1, Phf21b, Pianp, Pik3r2, Pik3r4, Pink1, Pirb, Plaa, Plaur, Plcb1,
Plp1, Plxna2, Plxna3, Plxna4, Pogz, Polb, Pomgnt1, Pomgnt2, Pomk, Pou1f1, Pou3f3, Ppargc1a, Ppil1, Ppm1l, Ppp1r9b, Ppp3ca, Ppp4c, Ppt1, Ppt2, Pqbp1, Prdm8, Prickle1, Prkab1, Prkn, Prnp,
Pros1, Prrt2, Psap, Psen1, Psph, Pten, Ptma, Ptpn6, Ptpra, Pura, Pycr2, Qprt, Rab18, Rab39b, Ranbp1, Rb1, Rbfox3, Rdh10, Reep1, Reln, Rem2, Rere, Rgs2, Rims1, Rnf19a,
Robo1, Rogdi, Rpgrip1l, Rps7, Rsph9, Sardh, Scn1a, Sema3a, Sema3f, Sema6a, Sema6b, Shank1, Shank3, Shtn1, Slc12a6, Slc17a5, Slc1a2, Slc1a4, Slc20a2, Slc2a8, Slc30a3, Slc33a1, Slc6a4, Slc6a8, Slc9a6,
Slx1b, Slx4, Smarca1, Smarcb1, Smpd1, Snap25, Socs7, Sod2, Sorcs2, Sox11, Sox2, Sox3, Sp4, Spg11, Spn, Spock3, Spta1, Sptb, Sptbn4, Srrm4, Ss18l1, St8sia2, Stam, Stambp, Ston2,
Stxbp3, Susd4, Suz12, Svbp, Syn1, Syngap1, Tafa2, Tafa5, Taok1, Taok2, Tardbp, Tbc1d7, Tbx6, Tcf20, Tcf4, Tenm2, Tert, Thap11, Thoc2, Thra, Tlcd3b, Tlr3, Tmem108, Tmem151b, Tmem161b,
Tmem67, Tmem94, Tnf, Tnr, Top2b, Tph2, Trappc9, Trib2, Trim67, Trim71, Trim9, Trio, Trp53bp2, Trp73, Tsku, Tspan7, Ttl, Ttll1, Tuba1a, Tubb2a, Tubb2b, Tubb3, Tubg1, Ube3a, Ube3b,
Uchl5, Ulk4, Usp14, Usp18, Usp22, Vac14, Vangl2, Vax1, Vcp, Wasf1, Wdfy3, Wdr62, Wls, Wnt1, Xpo4, Xrcc4, Ythdf1, Ywhae, Ywhaz, Zbtb18, Zbtb20, Zdhhc13, Zdhhc17, Zdhhc5, Zdhhc7,
Zdhhc9, Zfp423, Zfp521, Zg16, Zic2, Zic3, Zic5, Zmynd10, Zswim6

Set: MP_ABNORMAL_CEREBRAL_HEMISPHERE_MORPHOLOGY
any structural anomaly of the largest part of the brain; the cerebrum is composed of a right and a left hemisphere each which contains an outer cerebral cortex and a subcortical basal ganglia; cerebral functions include sensorimotor, emotional, and intellectual activities
Exact source: MP:0008540
